Organism: Homo sapiens
Source: Harmonizome dataset COSMIC Cell Line Gene CNV Profiles
Set type: cell line
Association: gene-cell line associations by copy number variation of gene across cell lines
Measurement: copy number variation by microarray

Low copy number (3):
ULK4P1, CHRFAM7A, LINC02249

Gene list: RCC-JW
cell line derived from kidney (Catalogue of Somatic Mutations In Cancer)
